# neuromedin K receptor binding

Organism: Mus musculus
Source: Gene Ontology annotations
Aspect: molecular function
Evidence codes: ISO sequence orthology

Binding to a neuromedin K receptor.

Genes annotated directly (2):
- Tac1 (tachykinin 1): enables, ISO
- Tac2 (tachykinin 2): enables, ISO

Identifier: GO:0031836
Synonyms: neurokinin-B receptor binding
Parent terms: is a neurokinin receptor binding
